Organism: Sus scrofa
Source: Gene Ontology annotations
Aspect: molecular function
Evidence codes: IBA biological aspect of ancestor; IEA electronic annotation

Genes annotated directly (1):
- APTX (aprataxin): enables, IEA; IBA

GO term: DNA 5'-adenosine monophosphate hydrolase activity
Catalysis of the reactions: a 5'-end adenosine-5'-diphospho-5'-2'-deoxyribonucleoside-DNA + H2O = a 5'-end 5'-phospho-2'-deoxyribonucleoside-DNA + AMP + 2 H+; and: a 5'-end adenosine-5'-diphospho-5'-ribonucleoside-2'-deoxyribonucleotide-DNA + H2O = a 5'-end 5'-phospho-ribonucleoside-2'-deoxyribonucleotide-DNA + AMP + 2 H+. Nucleophilic release of a covalently linked adenylate residue from a DNA strand, leaving a 5' phosphate terminus.
Identifier: GO:0033699
Synonyms: DNA 5'-adenylate hydrolase activity
Parent terms: is a pyrophosphatase activity
